otic vesicle morphogenesis
Danio rerio, ZFIN single-gene phenotypes, by affected structure or process

The process in which the anatomical structures of the otic vesicle are generated and organized. The otic vesicle is a transient embryonic structure formed during development of the vertebrate inner ear.

Identifier: GO:0071600
Parent terms: is a inner ear morphogenesis; is a embryonic organ morphogenesis; is a epithelial tube morphogenesis; part of otic vesicle development
Child terms with annotated genes: otic vesicle formation (5)
Aspect: biological process

Genes whose perturbation gives this phenotype (7):
- fgf3 (fibroblast growth factor 3): (process quality) WT + MO1-fgf3 + MO2-fgf3 ZDB-PUB-041228-8
- cul4a (cullin 4A): (process quality) WT + MO1-cul4a ZDB-PUB-100317-2
- pax8 (paired box 8): (process quality) WT + MO6-pax8 + MO7-pax8 ZDB-PUB-041228-8
- s1pr2 (sphingosine-1-phosphate receptor 2): (disrupted) WT + MO1-s1pr2 ZDB-PUB-131122-15
- crbn (cereblon): (process quality) WT + MO1-crbn ZDB-PUB-100317-2
- foxi1 (forkhead box i1): (process quality) WT + MO1-foxi1 ZDB-PUB-041228-8; (decreased process quality) foxi1<em1/em1> ZDB-PUB-130418-10
- fgf8a (fibroblast growth factor 8a): (process quality) fgf8a<ti282a/ti282a> ZDB-PUB-041228-8

Further genes annotated to more specific terms (4):
- cep290 (centrosomal protein 290)
- eya1 (EYA transcriptional coactivator and phosphatase 1)
- mib1 (MIB E3 ubiquitin protein ligase 1)
- sparc (secreted protein, acidic, cysteine-rich (osteonectin))
